Organism: Homo sapiens
Source: DisGeNET, all sources
Class: Disease or Syndrome

Score 0.3 or more (7):
CACNA1A, GABRB3, JRK, CACNA1H, CACNA2D2, KCNK9, EFHC1

Disease: Absence Seizure Disorder
UMLS: C4553705
